Organism: Homo sapiens
Source: miEAA, NPInter mature

microRNAs (6):
- hsa-miR-33b-3p
- hsa-miR-217-5p
- hsa-miR-30b-3p
- hsa-miR-543
- hsa-miR-33a-3p
- hsa-miR-323a-3p

microRNA set: NONHSAG033523
